# protein insertion into ER membrane

Organism: Mus musculus
Source: Gene Ontology annotations
Aspect: biological process
Evidence codes: IBA biological aspect of ancestor; IEA electronic annotation; ISO sequence orthology; ISS sequence or structural similarity

The process that results in incorporation of a protein into an endoplasmic reticulum (ER) membrane. It depends on specific topogenic sequences of amino acids that ensure that a protein acquires the proper orientation during its insertion into the ER membrane.

Genes annotated directly (9):
- Ccdc47 (coiled-coil domain containing 47): involved in, ISS; IEA; ISO
- Get1 (guided entry of tail-anchored proteins factor 1): involved in, ISS; ISO
- Get3 (guided entry of tail-anchored proteins factor 3, ATPase): involved in, IEA
- Get4 (golgi to ER traffic protein 4): involved in, IEA; ISS; IBA; ISO
- Sec61a1 (SEC61 translocon subunit alpha 1): involved in, ISS; IEA; ISO
- Tram1 (translocating chain-associating membrane protein 1): involved in, ISS; IBA; IEA; ISO
- Tram1l1 (translocation associated membrane protein 1-like 1): involved in, IBA
- Tram2 (translocating chain-associating membrane protein 2): involved in, ISS; IBA; IEA; ISO
- Wdr83os (WD repeat domain 83 opposite strand): involved in, IEA; ISS; IBA; ISO

Further genes annotated to more specific terms (21):
- Bag6 (BCL2-associated athanogene 6)
- Caml (calcium modulating ligand)
- Emc1 (ER membrane protein complex subunit 1)
- Emc10 (ER membrane protein complex subunit 10)
- Emc2 (ER membrane protein complex subunit 2)
- Emc3 (ER membrane protein complex subunit 3)
- Emc4 (ER membrane protein complex subunit 4)
- Emc6 (ER membrane protein complex subunit 6)
- Emc7 (ER membrane protein complex subunit 7)
- Emc8 (ER membrane protein complex subunit 8)
- Emc9 (ER membrane protein complex subunit 9)
- Mmgt1 (membrane magnesium transporter 1)
- Mmgt2 (membrane magnesium transporter 2)
- Ncln (nicalin)
- Nomo1 (nodal modulator 1)
- Rab5if (RAB5 interacting factor)
- Sgta (small glutamine-rich tetratricopeptide repeat (TPR)-containing, alpha)
- Tmco1 (transmembrane and coiled-coil domains 1)
- Tmem147 (transmembrane protein 147)
- Ubl4a (ubiquitin-like 4A)
- Wnk1 (WNK lysine deficient protein kinase 1)

Identifier: GO:0045048
Synonyms: integral ER membrane protein localization; integral ER membrane protein positioning; localization of protein in ER membrane; positioning of protein in ER membrane; protein insertion into endoplasmic reticulum membrane; protein-endoplasmic reticulum insertion
Parent terms: is a protein insertion into membrane; part of endoplasmic reticulum organization; part of protein localization to organelle
Child terms with annotated genes: protein insertion into ER membrane by stop-transfer membrane-anchor sequence (11); tail-anchored membrane protein insertion into ER membrane (18); multi-pass transmembrane protein insertion into ER membrane (7)
